Organism: Homo sapiens
Source: Rat Genome Database disease ontology annotations
Evidence codes: IAGP association of genotype and phenotype

Genes annotated directly (1):
- POLR1A (RNA polymerase I subunit A): IAGP from ClinVar; IAGP from OMIM; IAGP from ClinVar PMID:17576681; 2 more

Disease: acrofacial dysostosis Cincinnati type
An acrofacial dysostosis characterized by a spectrum of mandibulofacial dysostosis phenotypes, such as cleft palate, micrognathia, malar flattening, microcephaly and, in some cases, extrafacial skeletal defects. It is that has material basis in heterozygous mutation in the POLR1A gene on chromosome 2p11.
Identifier: DOID:0060353
Synonyms: AFDCIN; Cincinnati type of acrofacial dysostosis
Parent terms: is a autosomal dominant disease; is a acrofacial dysostosis; is a Mandibulofacial Dysostosis
